Organism: Mus musculus
Source: miEAA, miRTarBase mature

microRNAs (5):
mmu-miR-3967 mmu-miR-674-5p mmu-miR-3473d mmu-miR-686 mmu-miR-5121

microRNA set: Rbbp4
